# Severe expressive language delay

Organism: Homo sapiens
Source: DisGeNET, all sources
Class: Mental or Behavioral Dysfunction

Score 0.1 to 0.3 (10):
BPTF MTOR GRIA3 PTCH1 PURA TAF1 POGZ MSTO1 ARID1B LAMA1

Score below 0.1, mostly text-mined (1):
SHANK3

UMLS: C1851085
